Organism: Saccharomyces cerevisiae S288C
Source: Gene Ontology annotations
Aspect: molecular function
Evidence codes: IBA biological aspect of ancestor; IDA direct assay; IEA electronic annotation; IMP mutant phenotype

Genes annotated directly (1):
- TRM8: enables, IMP PMID:12403464; IDA PMID:17382321; IEA; IBA

Complexes and other annotated entities (1):
- trm8-trm82 tRNA (guanine-N(7)-)-methyltransferase: enables, IDA PMID:12403464

GO term: tRNA (guanine(46)-N7)-methyltransferase activity
Catalysis of the reaction: guanosine46 in tRNA + S-adenosyl-L-methionine = N7-methylguanosine46 in tRNA + S-adenosyl-L-homocysteine.
Identifier: GO:0008176
Synonyms: tRNA (guanine(46)-N7-)-methyltransferase activity; tRNA (guanosine(46)-N(7))-methyltransferase activity; tRNA (guanosine(46)-N7)-methyltransferase activity; tRNA (guanosine(46)-N7-)-methyltransferase activity
Parent terms: is a tRNA (guanine) methyltransferase activity
